CRANIOECTODERMAL DYSPLASIA 1
Homo sapiens, DisGeNET, all sources

UMLS: C0432235
Class: Disease or Syndrome

Score 0.3 or more (5):
- IFT122 (intraflagellar transport 122)
- WDR35 (WD repeat domain 35)
- WDR19 (WD repeat domain 19)
- IFT43 (intraflagellar transport 43)
- IFT52 (intraflagellar transport 52)

Score below 0.1, mostly text-mined (5):
TGFB1, ATD, DPH1, TULP4, SPAG17
